Gene list: LINC01440
Species: Homo sapiens
Database: Enrichr library lncHUB lncRNA Co-Expression
Set type: genes whose expression correlates most with the named gene across public RNA-seq samples
Resource: https://amp.pharm.mssm.edu/lnchub/

Genes (100):
- PROP1 (PROP paired-like homeobox 1)
- NFILZ (NFIL3 like basic leucine zipper)
- MMP24OS (MMP24 opposite strand)
- TAAR9 (trace amine associated receptor 9)
- CCND1 (cyclin D1)
- TSKU (tsukushi, small leucine rich proteoglycan)
- SELENON (selenoprotein N)
- DNAAF4 (dynein axonemal assembly factor 4)
- OR5AC2 (olfactory receptor family 5 subfamily AC member 2)
- COPS2 (COP9 signalosome subunit 2)
- OR1A1 (olfactory receptor family 1 subfamily A member 1)
- TAAR5 (trace amine associated receptor 5)
- LEO1 (LEO1 component of Paf1/RNA polymerase II complex)
- HTR1D (5-hydroxytryptamine receptor 1D)
- USP50 (ubiquitin specific peptidase 50)
- OR6C65 (olfactory receptor family 6 subfamily C member 65)
- OR7C1 (olfactory receptor family 7 subfamily C member 1)
- NELFCD (negative elongation factor complex member C/D)
- PARD6B (par-6 family cell polarity regulator beta)
- PRAMEF18 (PRAME family member 18)
- PHF20 (PHD finger protein 20)
- OR2B3 (olfactory receptor family 2 subfamily B member 3)
- PYROXD2 (pyridine nucleotide-disulphide oxidoreductase domain 2)
- ICE2 (interactor of little elongation complex ELL subunit 2)
- UQCC1 (ubiquinol-cytochrome c reductase complex assembly factor 1)
- OR12D3 (olfactory receptor family 12 subfamily D member 3)
- DYNLRB1 (dynein light chain roadblock-type 1)
- PTPN1 (protein tyrosine phosphatase non-receptor type 1)
- LRRC57 (leucine rich repeat containing 57)
- CYLC2 (cylicin 2)
- SLC35G4 (solute carrier family 35 member G4)
- SPANXD (SPANX family member D)
- PEDS1-UBE2V1 (PEDS1-UBE2V1 readthrough)
- C4orf17 (chromosome 4 open reading frame 17)
- EFCAB9 (EF-hand calcium binding domain 9)
- ERGIC3 (ERGIC and golgi 3)
- UBE2V1 (ubiquitin conjugating enzyme E2 V1)
- EXD1 (exonuclease 3'-5' domain containing 1)
- PDIK1L (PDLIM1 interacting kinase 1 like)
- PRELID3B (PRELI domain containing 3B)
- GALK2 (galactokinase 2)
- SLC36A3 (solute carrier family 36 member 3)
- GSS (glutathione synthetase)
- SFRP1 (secreted frizzled related protein 1)
- PCMTD2 (protein-L-isoaspartate (D-aspartate) O-methyltransferase domain containing 2)
- DAOA (D-amino acid oxidase activator)
- EIF6 (eukaryotic translation initiation factor 6)
- KCNB1 (potassium voltage-gated channel subfamily B member 1)
- LRTM3 (leucine rich repeat transmembrane protein 3)
- CATSPER4 (cation channel sperm associated 4)
- AP3S2 (adaptor related protein complex 3 subunit sigma 2)
- TAAR8 (trace amine associated receptor 8)
- DNAJC12 (DnaJ heat shock protein family (Hsp40) member C12)
- ZC2HC1C (zinc finger C2HC-type containing 1C)
- ASB18 (ankyrin repeat and SOCS box containing 18)
- SPATS1 (spermatogenesis associated serine rich 1)
- GABPB1 (GA binding protein transcription factor subunit beta 1)
- TERB1 (telomere repeat binding bouquet formation protein 1)
- AAR2 (AAR2 splicing factor)
- MOCS3 (molybdenum cofactor synthesis 3)
- NCOA6 (nuclear receptor coactivator 6)
- ANGPTL7 (angiopoietin like 7)
- OR6S1 (olfactory receptor family 6 subfamily S member 1)
- CEP250 (centrosomal protein 250)
- NRROS (negative regulator of reactive oxygen species)
- TAAR2 (trace amine associated receptor 2)
- DPM1 (dolichyl-phosphate mannosyltransferase subunit 1, catalytic)
- TRPC4AP (transient receptor potential cation channel subfamily C member 4 associated protein)
- OR4K2 (olfactory receptor family 4 subfamily K member 2)
- VPS26A (VPS26 retromer complex component A)
- SLC35G3 (solute carrier family 35 member G3)
- ARPIN-AP3S2 (ARPIN-AP3S2 readthrough)
- GOLGA6C (golgin A6 family member C)
- COX6C (cytochrome c oxidase subunit 6C)
- PREX1 (phosphatidylinositol-3,4,5-trisphosphate dependent Rac exchange factor 1)
- SAR1A (secretion associated Ras related GTPase 1A)
- SPANXC (SPANX family member C)
- PIGB (phosphatidylinositol glycan anchor biosynthesis class B)
- TMEM225 (transmembrane protein 225)
- OR10W1 (olfactory receptor family 10 subfamily W member 1)
- OR9Q1 (olfactory receptor family 9 subfamily Q member 1)
- HAUS2 (HAUS augmin like complex subunit 2)
- KLHDC10 (kelch domain containing 10)
- DTWD1 (DTW motif tRNA-uridine aminocarboxypropyltransferase 1)
- OR5W2 (olfactory receptor family 5 subfamily W member 2)
- TMPRSS12 (transmembrane serine protease 12)
- ZIM3 (zinc finger imprinted 3)
- ITIH5 (inter-alpha-trypsin inhibitor heavy chain 5)
- GSTT4 (glutathione S-transferase theta 4)
- OR4C5 (olfactory receptor family 4 subfamily C member 5)
- MGAT4D (MGAT4 family member D)
- PINX1 (PIN2 (TERF1) interacting telomerase inhibitor 1)
- SUPV3L1 (Suv3 like RNA helicase)
- OR51V1 (olfactory receptor family 51 subfamily V member 1)
- ZNF670 (zinc finger protein 670)
- ADAM30 (ADAM metallopeptidase domain 30)
- HK1 (hexokinase 1)
- IGF1R (insulin like growth factor 1 receptor)
- ZNF396 (zinc finger protein 396)
- FAM227B (family with sequence similarity 227 member B)
